Set: phosphatidylinositol-mediated signaling
Species: Homo sapiens
Database: Harmonizome dataset GO Biological Process Annotations 2023
Description: A series of molecular signals in which a cell uses a phosphatidylinositol-mediated signaling to convert a signal into a response. Phosphatidylinositols include phosphatidylinositol (PtdIns) and its phosphorylated derivatives. (Gene Ontology, GO_0048015)
Link: http://amigo.geneontology.org/amigo/term/GO_0048015
Set type: biological process
Association: gene-biological process associations from curated gene annotations
Measurement: association by literature curation

Genes (63):
- IGF1R (insulin like growth factor 1 receptor)
- PI4KA (phosphatidylinositol 4-kinase alpha)
- IGF1 (insulin like growth factor 1)
- PITPNM2 (phosphatidylinositol transfer protein membrane associated 2)
- GAB2 (GRB2 associated binding protein 2)
- NYAP2 (neuronal tyrosine-phosphorylated phosphoinositide-3-kinase adaptor 2)
- OGT (O-linked N-acetylglucosamine (GlcNAc) transferase)
- PIK3CD (phosphatidylinositol-4,5-bisphosphate 3-kinase catalytic subunit delta)
- STAT3 (signal transducer and activator of transcription 3)
- PLCG1 (phospholipase C gamma 1)
- PLCE1 (phospholipase C epsilon 1)
- MUC5AC (mucin 5AC, oligomeric mucus/gel-forming)
- EXOC7 (exocyst complex component 7)
- CSF1R (colony stimulating factor 1 receptor)
- EZR (ezrin)
- TYRO3 (TYRO3 protein tyrosine kinase)
- PLCD1 (phospholipase C delta 1)
- PLCH2 (phospholipase C eta 2)
- RPS6KB1 (ribosomal protein S6 kinase B1)
- INPP5A (inositol polyphosphate-5-phosphatase A)
- PLCH1 (phospholipase C eta 1)
- PTAFR (platelet activating factor receptor)
- KCNH1 (potassium voltage-gated channel subfamily H member 1)
- PIK3C2G (phosphatidylinositol-4-phosphate 3-kinase catalytic subunit type 2 gamma)
- PLCB1 (phospholipase C beta 1)
- PIRT (phosphoinositide interacting regulator of transient receptor potential channels)
- AKT1 (AKT serine/threonine kinase 1)
- PIK3C3 (phosphatidylinositol 3-kinase catalytic subunit type 3)
- HTR2A (5-hydroxytryptamine receptor 2A)
- MYO16 (myosin XVI)
- PTEN (phosphatase and tensin homolog)
- PDGFRA (platelet derived growth factor receptor alpha)
- FCGR3A (Fc gamma receptor IIIa)
- CD160 (CD160 molecule)
- HTR2B (5-hydroxytryptamine receptor 2B)
- PIK3CB (phosphatidylinositol-4,5-bisphosphate 3-kinase catalytic subunit beta)
- PIK3C2A (phosphatidylinositol-4-phosphate 3-kinase catalytic subunit type 2 alpha)
- PIK3C2B (phosphatidylinositol-4-phosphate 3-kinase catalytic subunit type 2 beta)
- PIK3R1 (phosphoinositide-3-kinase regulatory subunit 1)
- FGFR1 (fibroblast growth factor receptor 1)
- ZFP36L1 (ZFP36 like 1 zinc finger CCCH-type)
- PIK3CG (phosphatidylinositol-4,5-bisphosphate 3-kinase catalytic subunit gamma)
- PIK3R5 (phosphoinositide-3-kinase regulatory subunit 5)
- PIK3CA (phosphatidylinositol-4,5-bisphosphate 3-kinase catalytic subunit alpha)
- PLCG2 (phospholipase C gamma 2)
- NYAP1 (neuronal tyrosine phosphorylated phosphoinositide-3-kinase adaptor 1)
- PDGFRB (platelet derived growth factor receptor beta)
- PLCB4 (phospholipase C beta 4)
- GATA3 (GATA binding protein 3)
- PIK3R2 (phosphoinositide-3-kinase regulatory subunit 2)
- GPR143 (G protein-coupled receptor 143)
- PI4KB (phosphatidylinositol 4-kinase beta)
- PLCB3 (phospholipase C beta 3)
- OCRL (OCRL inositol polyphosphate-5-phosphatase)
- C1QBP (complement C1q binding protein)
- ERBB2 (erb-b2 receptor tyrosine kinase 2)
- LTK (leukocyte receptor tyrosine kinase)
- PLCB2 (phospholipase C beta 2)
- NF1 (neurofibromin 1)
- EDN1 (endothelin 1)
- PLEKHA1 (pleckstrin homology domain containing A1)
- ERBB3 (erb-b2 receptor tyrosine kinase 3)
- IRS1 (insulin receptor substrate 1)
